Organism: Mus musculus
Source: miEAA, miRBase Seed family mature

microRNAs (1):
- mmu-miR-6937-5p

microRNA set: AGCUGUA
